microRNA set: RP11-390G14.1
Species: Homo sapiens
Database: miEAA, NPInter mature

microRNAs (6):
hsa-miR-130a-3p hsa-miR-219a-5p hsa-miR-4782-5p hsa-miR-23c hsa-miR-23a-3p hsa-miR-23b-3p
